Organism: Homo sapiens
Source: LncTarD

Positively regulated targets (7):
- MMP7 (matrix metallopeptidase 7): Pancreatic cancer, tumorigenesis(-);WNT signaling pathway(+); PMID 30580676
- Wnt-5a: Pancreatic cancer, tumorigenesis(-);WNT signaling pathway(+); PMID 30580676
- FOXD1 (forkhead box D1): Cervical cancer, ceRNA(miR-30a-5p), cell proliferation(+);cell metastasis(+);cell invasion(+); PMID 33078907
- CTNNB1 (catenin beta 1): Pancreatic cancer, tumorigenesis(-);WNT signaling pathway(+); PMID 30580676
- AHDC1 (AT-hook DNA binding motif containing 1): Cervical cancer, ceRNA(miR-4784), cell growth(+);cell invasion(+);epithelial to mesenchymal transition(+); PMID 31390932
- ANXA2 (annexin A2): Hepatocellular carcinoma, ceRNA(miR-199a-5p), cell proliferation(+);cell invasion(+);cell migration(+);epithelial to mesenchymal transition(+);cell growth(+); PMID 34047479
- Cyclin A: Endometriosis, transcriptional regulation, cell cycle(+); PMID 34445100

Negatively regulated targets (7):
- SOX4 (SRY-box transcription factor 4): Breast cancer, sponge, cell invasion(-);cell metastasis(-); PMID 31557401
- DKK1 (dickkopf Wnt signaling pathway inhibitor 1): Pancreatic cancer, DNA methylation, tumorigenesis(-);WNT signaling pathway(+); PMID 30580676
- GDF15 (growth differentiation factor 15): Oral squamous cell carcinoma, cell metastasis(-);cell migration(-); PMID 30332510
- CDH1 (cadherin 1): Non-small cell lung cancer, histone modification, oncogenic role(+); PMID 26840083
- YBX1 (Y-box binding protein 1): Nasopharynx carcinoma, interact with protein, cell proliferation(-);cell invasion(-);cell migration(-);; PMID 31106003
- KLF2 (KLF transcription factor 2): Non-small cell lung cancer, histone modification, oncogenic role(+); PMID 26840083
- CDKN1A (cyclin dependent kinase inhibitor 1A): Non-small cell lung cancer, histone modification, oncogenic role(+); Endometriosis, transcriptional regulation, cell cycle(+); PMID 26840083, 34445100

Targets, other relation (3):
- EZH2 (enhancer of zeste 2 polycomb repressive complex 2 subunit): Non-small cell lung cancer, interact with protein, oncogenic role(+); PMID 26840083
- KDM1A (lysine demethylase 1A): Non-small cell lung cancer, interact with protein, oncogenic role(+); PMID 26840083
- SRSF6 (serine and arginine rich splicing factor 6): Colorectal cancer, interact with protein, cell metastasis(-);epithelial to mesenchymal transition(-); PMID 27443606

Regulator (lncRNA or gene): LINC01133 (long independently transcribed non-coding RNA 1133)
